fructose 2,6-bisphosphate metabolic process
Mus musculus, Gene Ontology annotations

The chemical reactions and pathways involving fructose 2,6-bisphosphate. The D enantiomer is an important regulator of the glycolytic and gluconeogenic pathways. It inhibits fructose 1,6-bisphosphatase and activates phosphofructokinase.

Identifier: GO:0006003
Synonyms: fructose 2,6-bisphosphate metabolism
Parent terms: is a organophosphate metabolic process; is a carbohydrate derivative metabolic process
Aspect: biological process
Evidence codes: IBA biological aspect of ancestor; IEA electronic annotation; IMP mutant phenotype; ISO sequence orthology; ISS sequence or structural similarity; NAS non-traceable author statement

Genes annotated directly (6):
- Gck (glucokinase): involved in, ISO
- Pfkfb1 (6-phosphofructo-2-kinase/fructose-2,6-biphosphatase 1): involved in, IEA; ISS; IBA; ISO
- Pfkfb2 (6-phosphofructo-2-kinase/fructose-2,6-biphosphatase 2): involved in, NAS PMID:15581487; IEA; IBA; ISO
- Pfkfb3 (6-phosphofructo-2-kinase/fructose-2,6-biphosphatase 3): involved in, IEA; ISO
- Pfkfb4 (6-phosphofructo-2-kinase/fructose-2,6-biphosphatase 4): involved in, IEA; IBA; ISS
- Tigar (Trp53 induced glycolysis regulatory phosphatase): acts upstream of or within, IMP (occurs in cardiac muscle cell) PMID:20935145

Complexes and other annotated entities (2):
- 6-phosphofructo-2-kinase/fructose-2,6-biphosphatase 2 complex: involved in, NAS PMID:15581487
- 6-phosphofructo-2-kinase/fructose-2,6-biphosphatase 4 complex: involved in, ISS
